Organism: Homo sapiens
Source: ChEA3, GTEx co-expression library
Content: the 300 genes whose expression follows the factor's most closely across GTEx samples

Co-expressed genes (300):
ZIC4, NEUROD1, CBLN1, CBLN3, GABRA6, TIAM1, ZIC2, EN2, ZBTB18, BARHL2, ZIC5, CHN2, AKAIN1, ETV1, GRM4, SHF, CNPY1, FSTL5, NREP, CCDC175, CAMKK2, TRIM67, KCNK9, MTCL2, MTCL1,
TMEM266, KCNC1, VSX1, PAX6, ALS2, LINC02010, PRR35, ZIC3, UNCX, GRM1, TLX3, RELN, BARHL1, GABRD, MMP24, CRTAM, SLC35F4, CACNA1A, MIR124-1HG, SYT2, PPFIA4, XKR7, CAMK4, KCND2, SLC8A2,
SRRM3, MYT1, ENO2, SYT4, ADAM22, GACAT2, PKIB, CA10, ZP2, ZNF702P, ZNF521, SRRM4, PCDHGC4, GRIK2, TMEM145, NEUROD2, NPTX1, STXBP5L, MAB21L1, TMEM178A, DIRAS2, PCDHA8, FAT2, PKD1, MICAL2,
GRIN2C, STRC, CKMT1B, RBFOX3, MEGF11, TMC2, CALN1, FGF3, CCDC177, NRXN2, WSCD2, SHISA8, NRXN3, GPR137C, ADAM11, ZFYVE28, RNF112, TRIM3, SCN2A, LINC02054, RIT2, OR1F1, GLCE, DISP2, BRICD5,
OTX2, AMER3, CLVS2, SLC6A7, OIP5-AS1, VAX2, KCNAB3, TMEM132E, CDH22, TFAP2E, KCTD2, CHD7, PRRT2, DAB2IP, ABLIM1, TUBB4A, RAB37, PCLO, GALNT9, SH3GL2, ELAVL3, KCNA1, RIMS1, SKOR1, ACAP3,
PAK5, UBAP1L, PPIP5K1, LINC00304, KLHL3, CADPS2, PAXIP1, PCDHA5, STXBP1, RASGEF1C, DGCR5, PHEX-AS1, C20orf204, FAM131C, CARMIL3, CCNP, MCF2L, LCN8, FGF17, VWC2, CLK4, CNTN6, ZNF382, POLB, RGS11,
CACNG2, MORN1, STARD4-AS1, ANK3, TRIM9, TLE2, PSD3, LINC01772, IGLON5, CERS5, PCDHA11, KIAA0087, GRIA4, SPTBN4, CDH18, ATP6V1G2, PLEKHD1, HPCAL1, ABCG4, SNAP25, PLK5, CPLX4, SLC22A31, PTPRR, MADD,
KCNK1, MDGA1, GPR83, ZNF30, PRKCZ-AS1, KRTAP5-AS1, HECTD4, FGF9, KCNJ3, GPR158, TMEM151B, TNFRSF25, CADM3, CROCCP3, PISD, IGSF21, SRGAP3, MAP3K12, RPAP2, POLR3F, TRMT9B, COL13A1, ARVCF, VPS53, EPB41,
CDH15, NHLH2, PVALEF, SLC12A5, SPHKAP, KIAA0513, UNC80, TDRKH-AS1, RTN4R, MAPK8IP3, NPFFR1, PRCD, PPM1H, STRCP1, STX1B, KCTD8, CPLX2, UBASH3B, TRPM3, TRIM11, SYNGR1, YPEL4, ZNF157, RUNX1T1, ADAMTS18,
TRIM46, LZTS3, LINC02552, NMNAT2, IQSEC3, ADAM20P1, SAMD14, LRRC74BNL, ANKS6, CACNB4, CELSR3, KDM4C, MKRN2OS, FAM131B, KLC2, ARHGEF33, RASGRF1, GAS7, CXXC5, GABRB2, HTR5A, GRID2, SCRT2, LINC02693, DHDDS,
ATP2B2, GALNT13, RHBDL1, SFI1, PTH2, SPOCK1, PCBP4, LGALS16, OPCML, ACP7, RAB3IP, GRAMD1B, NDRG3, L1CAM, SPTAN1, SYT9, C2CD5, IGDCC3, SKI, ZNF549, BTBD3, SSPOP, MAST1, PDZD7, CDR2L,
KCNT1, ZNF337, RUFY2, SS18L1, TSPAN9, ADD2, GPR148, AJM1, RAB26, PPP2R5B, TMEM120B, CNKSR2, MATCAP1, LINC02110, PCBP3, SBK1, SYT12, FGF20, FAM241B, DNM3, TAS2R4, TRANK1, TENM1, C14orf132, PVALB

Transcription factor: ZIC1 (Zic family zinc finger 1)
